Organism: Homo sapiens
Source: Harmonizome dataset GeneRIF Biological Term Annotations
Set type: biological term
Association: gene-biological term associations from literature-supported statements describing functions of genes
Measurement: association by literature curation

Genes (42):
ABCC8, ADPRH, AMER1, CNTN4, FMR1, FOXF1, GABRB3, GNAS, H19, HLA-C, IGF1, IGF2, INS, KCNK9, KCNQ1, KIR2DS1, KLF14, LRRTM1, MEST, MNX1, MT-ATP6, MT-CO2, MT-ND1, MT-ND3, MT-ND5,
MT-ND6, MT-TL1, NR4A2, NSD1, PINK1, PLCZ1, PRKN, RNR2, SCARB2, SDHD, SGCE, SNRPN, SPINK5, TAT, UBE3A, VEGFC, WFS1

Set: maternally
